FOXP2 (forkhead box P2)
Homo sapiens, ChEA3 tissue library, liver

Content: genes co-expressed with the factor in samples of this tissue

Co-expressed genes (300):
HNRNPA1P54 EXPH5 RGPD2 SPATA17 SYDE2 ZNF674 ZDHHC15 WNT3 SOX5 DIAPH2 ZNF527 GDAP2 CCDC90B ALG14 SCRG1 XKR4 SLC10A5 ZNF670-ZNF695 LRRN3 NPAP1 KIN ILF2P1 ZNF546 RP11-64D22.1 PIAS2
NSUN6 SLC30A7 CACNB2 ZNF493 CYB5R4 LDHAL6EP ADGRL2 ZNF254 INTS6 DELEC1 PCDHA4 FAM221A RP11-455G16.1 NHLRC2 DLG2 SPATA6L KLHL8 RP11-386I23.1 ERCC4 ANKRD20A19P PRSS48 CYP7B1 MAGI2 EVI5 DCUN1D3
FAM76A STK31 ZNF268 ZBTB20 ST6GAL2 FAT4 BCDIN3D METTL15 PGBD4 FILIP1 GDPGP1 RP11-507K12.1 EYA1 RP11-451G4.2 BCL10 LMO3 ERCC6L2 KCTD9P4 ZNF536 GPATCH2 PTCHD1 PIK3C2G RP3-425C14.7 SERBP1P6 AC008072.1
GPR85 TTN PCDHB1 BAG4 LRRC37A RAD54L2 RASGEF1B ZBTB8B RRN3P3 ACVR2A GADL1 CCR4 CPEB1 EFR3B ZNF26 ZNF333 TRIM72 TSHR AC002429.5 RPS3AP46 CTD-2062F14.2 RP11-74M13.4 RPGRIP1 DMD RP11-334A14.2
CDH7 RP11-350G24.2 TRPM6 GCM1 KCNT2 CHST5 MTHFD2P1 EMX2 ABHD18 DOP1A COX6B1P4 ZNF688 KIAA1210 PKD2L2 PCDH9 SAG ZNF66 RP11-526A4.1 NMD3 THRB PPM1N RP11-113I24.1 CRPPA ELAVL3 KATNAL2
PTPRD PPIL6 PARD6B AC091493.1 SFT2D3 ZNF566 CAPS2 RP11-484L7.2 HOXD12 CTD-2265D6.2 PPIAL4G HSPE1P28 AP3B2 STXBP4 ZNF780A ZNG1E RP11-1023L17.1 SULT1C5P RNASEH2B ADRB1 ZNF675 ZNF652 MYOG MMACHC FAM110D
ZNF280D UBTFL9 ARHGAP28 AADACL3 GAN CFAP57 CNR2 MAB21L1 RP11-111M22.2 DNAJB5P1 TPTE2P2 KLLN PCDHGB6 ZNF284 COL19A1 BMS1P1 ZNF844 RLIMP1 UNC80 STX17 HNRNPA1P45 FGD4 RPSAP6 ACKR4 RP11-9J18.1
CACNA1A SUZ12P1 FAM110B EPM2A SHPRH RP11-112L18.1 RGPD3 HMGN1P14 SYT14 FBXL17 MS4A2 BMP5 LLNLF-187D8.1 THAP6 GCNT1P3 RP11-503N18.5 DAAM1 RSRC1 TPRG1 ARHGAP42 RP1-37M3.8 MALRD1 EFCAB3 HNRNPA1P29 CSF2RA
KCNJ13 C10orf67 CSRNP3 DCDC1 MIR9-1HG TIGD1 LRIG2 SERAC1 CEP43 PIWIL2 HSPE1P19 GRIA4 RP11-93O17.2 RAD52 RP1-76C18.1 ALG11 DPP6 GUCY1A2 RP11-43P5.1 ADAMTSL3 WDR36 PLB1 CD3G MICU3 ABCA10
RP11-820K3.2 AKR1C5P CTNNA3 KAT7 EFCAB12 RP11-354K4.1 MRPS36P4 RP5-994D16.11 RP11-430H12.2 PXYLP1 REDIC1 KIAA2012 CFAP69 AC008686.1 PDE11A BTF3L4P1 ANK3 TIMM9P1 MYO3B SCUBE1 DNAH14 RP11-400G3.5 RP11-226E21.4 L3MBTL4 GALR1
DPPA4 ZC2HC1C AKAP6 HMGB1P23 TIAL1 SAMD12 KCNJ3 CLN5 CEP83 USF3 CELF5 ZSWIM1 SCRN3 RP11-108A14.2 ZNF471 CEP63 NAALADL2 LNP1 GPALPP1 RP11-316K19.3 RP1-145M24.1 TBR1 RPS2P45 EPB41L5 CRB1
RP11-416A17.1 MROH8 AMN1 EPPIN RP11-533K9.3 RC3H1 HIVEP1 AC073052.1 RBMS3 BRD7P4 MTO1 PDE3B ZNF460 SETBP1 RP11-358L22.2 LRP6 PTGR2 MKLN1 ZNF140 ZNF483 GS1-304P7.2 ZNF277 ABCA6 RP5-928E24.4 AKR1C8
